# cytoplasmic side of late endosome membrane

Organism: Xenopus laevis
Source: Gene Ontology annotations
Aspect: cellular component
Evidence codes: ISS sequence or structural similarity

The leaflet of the late endosome membrane that faces the cytoplasm, including any protein embedded in, attached to, or peripherally associated with it.

Genes annotated directly (1):
- cdip1.L (cell death-inducing p53 target 1 L homeolog): located in, ISS

Identifier: GO:0098560
Synonyms: external leaflet of late endosome membrane; external side of late endosome membrane
Parent terms: is a cytoplasmic side of endosome membrane; part of late endosome membrane
